GO term: extracellular exosome
Species: Canis lupus familiaris
Database: Gene Ontology annotations
Description: A vesicle that is released into the extracellular region by fusion of the limiting endosomal membrane of a multivesicular body with the plasma membrane. Extracellular exosomes, also simply called exosomes, have a diameter of about 40-100 nm.
Identifier: GO:0070062
Synonyms: exosome; extracellular vesicular exosome
Parent terms: is a extracellular vesicle
Aspect: cellular component
Evidence codes: IBA biological aspect of ancestor; IEA electronic annotation; ISA sequence alignment; ISS sequence or structural similarity

Genes annotated directly (6):
- APOE (apolipoprotein E): located in, ISS; IEA
- GPRC5A (G protein-coupled receptor class C group 5 member A): is active in, IBA | located in, IEA
- GPRC5D (G protein-coupled receptor class C group 5 member D): is active in, IBA | located in, IEA
- KCNMA1 (potassium calcium-activated channel subfamily M alpha 1): located in, ISA PMID:8973172
- MYOC (myocilin): located in, ISS
- PKHD1 (PKHD1 ciliary IPT domain containing fibrocystin/polyductin): located in, IEA; ISS

Genes annotated directly: located in, IEA (88):
LOC119877882, NSUN2, CFB, MXRA5, ANXA1, CD9, AQP2, AQP1, SRI, QSOX1, EPCIP, CD86, TAB3, ERMN, C11orf52, PLAA, ABCB6, CLTCL1, ADAM15, C2, GPRC5C, ITM2B, AHNAK, ITGA2B, MB,
GGT6, PWWP3B, S100A12, NUCB2, CD63, EGF, BHMT, S100P, CD22, SLC5A8, A0A8I3N5L4, NUCB1, CLTC, SCNN1G, TMEM98, BAG6, CST6, ELAPOR1, SLC9A3, MAN1A2, SLC12A3, HNRNPA2B1, GPRC5B, TKT, CLTRN,
SCNN1B, NAGLU, RAP2B, FN1, LOC474938, PKD2, GARS1, PMEL, CUBN, ITM2C, AGO2, C8G, RAB11A, TSG101, SLC26A4, XPNPEP2, SLC5A5, CD47, CD70, FASLG, SNX18, SCNN1A, ANPEP, PRELP, SLC5A12,
MAN1A1, PRR27, VASN, MAN1C1, ACE, LOC119881359, SERPINA5, BPIFB1, PGK2, S100A9, BPIFA2, SERPINE1, CFAP70
